BIOCARTA_GPCR_PATHWAY
Homo sapiens, MSigDB C2, Enrichment Map gene sets

Genes (21):
ADCY1, CALM1, CREB1, FOS, HRAS, JUN, MAP2K1, MAPK3, NFATC1, NFATC2, NFATC3, NFATC4, PLCG1, PPP3CA, PPP3CC, PRKACG, PRKAR1A, PRKAR1B, PRKCA, PRKCB, RAF1
